Organism: Rattus norvegicus
Source: Gene Ontology annotations
Aspect: biological process
Evidence codes: ISO sequence orthology; ISS sequence or structural similarity

Genes annotated directly (1):
- Nme1: involved in, ISS; ISO

Further genes annotated to more specific terms (97):
AABR07028748.1, AABR07071101.1, AC110981.1, Adpgk, Ak1, Ak2, Ak3, Ak4, Ak5, Ak9, Aldoa, Aldoart2, Aldob, Aldoc, Ampd3, Bad, Bcl2l13, Bpgm, Cad, Cmpk1, Cmpk2, Col6a1, Dhodh, Dlgap2, Dtymk,
Eno1, Eno2, Eno3, Eno4, Enpp1, ENSRNOG00000063421, ENSRNOG00000066746, Entpd1, Entpd2, Entpd3, Entpd4, Entpd5, Entpd6, Entpd8, Fabp1, Fkrp, Foxk1, Foxk2, Galk1, Galt, Gapdh, Gapdhl10, Gapdhl2, Gapdhl3, Gapdhs,
Gck, Gpi, Guk1, Hk1, Hk2, Hk3, Hkdc1, Hspa12a, Lipa, LOC108352348, LOC120096209, LOC120101714, LOC134480667, LOC134480898, LOC134481589, LOC134483923, LOC246267, Mfsd8, Mir100hgl, Mttp, Nt5e, Nudt18, Nudt5, Nudt9, Pfkfb1,
Pfkfb2, Pfkfb3, Pfkfb4, Pfkl, Pfkm, Pfkp, Pgam1, Pgam2, Pgk1, Pgk1l1, Pgk2, Pklr, Pkm, Pkml1, Rrm1, Rrm2, Rrm2b, Tpi1, Tpi1l1, Tpi1l2, Ucp2, Umps

GO term: nucleoside diphosphate metabolic process
The chemical reactions and pathways involving a nucleoside diphosphate, a compound consisting of a nucleobase linked to a deoxyribose or ribose sugar esterified with diphosphate on the sugar.
Identifier: GO:0009132
Synonyms: nucleoside diphosphate metabolism
Parent terms: is a nucleoside phosphate metabolic process
Child terms with annotated genes: nucleoside diphosphate biosynthetic process (14); nucleoside diphosphate catabolic process (79); purine nucleoside diphosphate metabolic process (81); pyrimidine nucleoside diphosphate metabolic process (10); ribonucleoside diphosphate metabolic process (95)
